Organism: Rattus norvegicus
Source: Gene Ontology annotations
Aspect: biological process
Evidence codes: ISO sequence orthology

Genes annotated directly (1):
- Ube3a (ubiquitin protein ligase E3A): acts upstream of or within, ISO

GO term: sperm entry
An endocytosis process that results in penetration of the egg shell through the micropyle (a specialized anterior opening in the vitelline envelope) and entry of the entire sperm, including the surrounding plasma membrane and the sperm tail, into the egg cytoplasm. This step in fertilization is seen in Drosophila, where a plasma membrane fusion event between the sperm and the egg does not occur.
Identifier: GO:0035037
Parent terms: is a endocytosis; part of single fertilization
